# PMC6402526-aging-11-101823-s005.xlsx-down AP Vs BP-Unnamed 17

Organism: Homo sapiens
Source: Enrichr library Rummagene signatures
Set type: gene sets mined from supplementary tables of open-access papers
Resource: https://rummagene.com/

Labelled down (359):
ABHD2, ACKR5, ACSF3, ACTN1, ADAMTS16, ADAMTS17, ADARB1, ADGRD1, ADRM1, AGAP1, AGPS, AHI1, AIDA, ALG8, AMFR, ANKRD34C, ANKRD6, APOBEC3B, APOBEC3D, APOBEC3F, APOBEC3G, APOBEC3H, ARHGAP15, ARHGAP23, ARHGAP44,
ARHGDIA, ARHGEF5, ARMC5, ARSJ, ASH1L, ASIC2, ATG10, ATP13A3, BCL2L13, BDNF, BMP2K, BMP7, BRD2, BTBD18, BTG2, C4A, C4B, C4B_2, CA11, CACNA1H, CAPZB, CASTOR2, CASTOR3P, CCDC107, CD48,
CD82, CDC27, CDH12, CDH13, CELF2, CEP83, CFAP100, CFAP157, CFTR, CHID1, CIBAR1, CISD2, CLCN7, CLDND1, CLPB, CLSPN, CNBD1, COBLL1, COG7, COLEC11, CSNK1E, CTAGE1, CTAGE15, CTAGE4, CTAGE6,
CTAGE8, CTAGE9, CTCF, CTNND1, CTNS, CYP11A1, CYRIB, DAP3, DARS1, DCAF8, DCUN1D2, DDX11, DDX11L8, DDX12P, DENND2B, DICER1, DIPK2B, DNAJA4, DNAJB13, DNPEP, DPP10, DPP3, DPP6, DPYD, DRC11,
DUSP19, DYNC1LI2, DYNLRB2, EBF1, EEF1D, EGLN2, EI24, EIF4ENIF1, EMX2, ENC1, ENTPD1, EPHA4, ERICH3, EVA1A, EVX1, FAM120A, FAM3D, FERD3L, FGF1, FKBP14, FLOT2, FNDC7, FRAT2, FRMD6, FTO,
FXYD6, FXYD6P3, GAB2, GAB4, GAS7, GCC2, GOSR2, GPC6, GPHN, GRAP, GRAPL, GRHPR, GRM3, HDLBP, HEY2, HNF1A, HOXA13, HOXA3, HOXC4, HOXC6, HOXC9, HSBP1, IKBKB, IL17RC, IL1R1,
INCA1, IP6K2, IQSEC3, IRAG1, ITGA9, ITPR1, ITSN2, JAZF1, KANSL3, KATNIP, KCNG1, KLHDC1, KSR1, L3MBTL2, LAMA2, LAP3, LASP1, LDB1, LDHB, LINGO1, LMCD1, LMX1B, LOXL1, LPCAT2, LRRC59,
LRRC75A, LRRN2, LSAMP, LYVE1, MAPK6, MARCO, MATN1, MCPH1, MDC1, MED8, MEF2C, MIA2, MIA3, MLEC, MMP25, MTRF1, MTUS1, MUC20, MYCN, MYH7, MYRF, NANP, NARS2, NECAP1, NEDD9,
NEK8, NFYC, NR2E3, NRM, NRXN2, NT5C3A, NT5DC1, NTN5, NUP107, NUTM2A, NUTM2B, NUTM2D, NUTM2E, NUTM2F, NUTM2G, OCA2, OR10J1, OR2A1, OR2A42, OR4F16, OR4F21, OR4F29, OR4F3, OR52B2, OR56B4,
OR6C2, OR6C70, OTP, OXCT1, PALD1, PAX8, PCBP1, PCBP2, PCMT1, PEBP4, PEDS1, PEDS1-UBE2V1, PELI3, PHF20L1, PIEZO1, PLCB1, PLD5, PLXNB3, PNPO, POLR1H, PPFIA2, PPP4R1, PRKCZ, PRKD1, PRSS55,
PRUNE2, PSD4, PSMD5, PSMD9, PTEN, PTGER3, PTP4A2, PTP4A3, PTPRE, PTRH1, QTGAL, RAB1B, RAB1C, RAB30, RAB4B, RABEP1, RAD50, RAP1A, RASSF8, RB1, RBM5, REL, RFPL1, RFPL2, RFPL3,
RFPL4A, RFPL4AL1, RHBDF2, RIMBP2, RNF217, RNF43, RPL34, RRM1, RUNX1, SCARF1, SEC62, SELENOH, SEMA3F, SGO1, SH3RF1, SLC15A1, SLC16A1, SLC24A3, SLC25A19, SLC25A34, SLC35F3, SLC3A2, SLC47A1, SLC47A2, SLC6A17,
SLC9B1, SLCO4A1, SMPDL3B, SNRPB2, SOCS2, SPATA31D3, SPNS3, SRSF4, SSH2, ST3GAL5, SUPT4H1, SYT13, TAPT1, TCAF2, TCAF2C, TCERG1L, TCF7L2, TENM2, TEX261, TMEM184B, TMEM82, TMX2, TOB1, TOLLIP, TPBGL,
TPTEP2-CSNK1E, TRIM41, TRIM50, TRPM2, TRPM3, TRPM7, TSPAN4, TTC39A, TTC7A, TUB, TUBA4A, TWF2, UBQLN1, UNG, UPK3B, VEPH1, VPS26C, VPS52, VPS53, WDFY3, WWC2, WWOX, XKR4, XKR5, XKR8,
ZBED3, ZFAND2A, ZNF341, ZNF512B, ZNF608, ZNF775, ZRANB1, ZSCAN18, ZW10

Study: PMC6402526
